GO term: sperm principal piece
Species: Canis lupus familiaris
Database: Gene Ontology annotations
Description: The segment of the sperm flagellum where the mitochondrial sheath ends, and the outer dense fibers (ODFs) associated with outer axonemal doublets 3 and 8 are replaced by the 2 longitudinal columns of the fibrous sheath (FS) which run the length of the principal piece and are stabilized by circumferential ribs. The principal piece makes up ~2/3 of the length of the sperm flagellum and is defined by the presence of the FS and of only 7 (rather than 9) ODFs which taper and then terminate near the distal end of the principal piece.
Identifier: GO:0097228
Parent terms: is a cellular anatomical structure; part of sperm flagellum
Aspect: cellular component
Evidence codes: IBA biological aspect of ancestor; IEA electronic annotation

Genes annotated directly (1):
- A0A8I3RYS9: is active in, IBA

Genes annotated directly: located in, IEA (30):
- TUBB4A (tubulin beta 4A class IVa)
- PACRG (parkin coregulated)
- IFT81 (intraflagellar transport 81)
- CETN1 (centrin 1)
- CATSPER2 (cation channel sperm associated 2)
- CATSPERG (cation channel sperm associated auxiliary subunit gamma)
- CATSPERT (catsper channel auxiliary subunit tau)
- SLC9B2 (solute carrier family 9 member B2)
- IFT172 (intraflagellar transport 172)
- PFKM (phosphofructokinase, muscle)
- FSIP2 (fibrous sheath interacting protein 2)
- CATSPER3 (cation channel sperm associated 3)
- CATSPER1 (cation channel sperm associated 1)
- ODAD1 (outer dynein arm docking complex subunit 1)
- UNC119B (unc-119 lipid binding chaperone B)
- DNAJB13 (DnaJ heat shock protein family (Hsp40) member B13)
- AK7 (adenylate kinase 7)
- TUBB3 (tubulin beta 3 class III)
- ENKUR (enkurin, TRPC channel interacting protein)
- CABYR (calcium binding tyrosine phosphorylation regulated)
- TUBB1 (tubulin beta 1 class VI)
- DNAH17 (dynein axonemal heavy chain 17)
- WDR19 (WD repeat domain 19)
- IFT27 (intraflagellar transport 27)
- CATSPERH (catsper channel auxiliary subunit eta)
- CABS1 (calcium binding protein, spermatid associated 1)
- TEKT3 (tektin 3)
- DNAH8 (dynein axonemal heavy chain 8)
- SPMIP6 (sperm microtubule inner protein 6)
- CCR6 (C-C motif chemokine receptor 6)

Genes annotated directly: is active in, IBA | located in, IEA (12):
AKAP4, CATSPERZ, A0A8I3PT12, DRC8, FSCB, AKAP3, CATSPERE, EFCAB9, NME8, CATSPER4, SPA17, SPAG6
